# FENTANYL

Organism: Homo sapiens
Source: Enrichr library DGIdb Drug Targets 2024
Set type: protein targets of a drug or compound
Resource: https://dgidb.org/

Genes (23):
- AR (androgen receptor)
- ARRB2 (arrestin beta 2)
- ASTN2 (astrotactin 2)
- CALCA (calcitonin related polypeptide alpha)
- CYP1A2 (cytochrome P450 family 1 subfamily A member 2)
- CYP2B6 (cytochrome P450 family 2 subfamily B member 6)
- CYP2C19 (cytochrome P450 family 2 subfamily C member 19)
- CYP2C9 (cytochrome P450 family 2 subfamily C member 9)
- CYP2D6 (cytochrome P450 family 2 subfamily D member 6 (gene/pseudogene))
- CYP3A4 (cytochrome P450 family 3 subfamily A member 4)
- FCGR3A (Fc gamma receptor IIIa)
- FCGR3B (Fc gamma receptor IIIb)
- IL6 (interleukin 6)
- ITGAM (integrin subunit alpha M)
- KCNJ6 (potassium inwardly rectifying channel subfamily J member 6)
- LAMB3 (laminin subunit beta 3)
- MPO (myeloperoxidase)
- MYD88 (MYD88 innate immune signal transduction adaptor)
- OPRD1 (opioid receptor delta 1)
- OPRM1 (opioid receptor mu 1)
- RHBDF2 (rhomboid 5 homolog 2)
- SLC9A9 (solute carrier family 9 member A9)
- XDH (xanthine dehydrogenase)
